# spermatid nucleus elongation

Organism: Rattus norvegicus
Source: Gene Ontology annotations
Aspect: biological process
Evidence codes: IBA biological aspect of ancestor; IEA electronic annotation; ISO sequence orthology; ISS sequence or structural similarity

The change in shape of the spermatid nucleus from a spherical structure to an elongated organelle, during the latter part of spermatid differentiation.

Genes annotated directly (2):
- H1f7 (H1.7 linker histone): involved in, ISS; ISO
- Tnp1 (transition protein 1): involved in, ISS; IBA; IEA; ISO

Genes annotated directly: acts upstream of or within, ISO (4):
- Kdm3a (lysine demethylase 3A)
- Cfap61 (cilia and flagella associated protein 61)
- Dmrtc2 (DMRT-like family C2)
- Ift88 (intraflagellar transport 88)

Identifier: GO:0007290
Synonyms: spermatid nuclear elongation
Parent terms: is a nucleus organization; part of spermatid nucleus differentiation
